GO term: positive regulation of mast cell chemotaxis
Species: Bos taurus
Database: Gene Ontology annotations
Description: Any process that increases the rate, frequency or extent of mast cell chemotaxis. Mast cell chemotaxis is the movement of a mast cell in response to an external stimulus.
Identifier: GO:0060754
Parent terms: is a positive regulation of leukocyte chemotaxis; is a regulation of mast cell chemotaxis
Regulates: positively regulates mast cell chemotaxis
Aspect: biological process
Evidence codes: IBA biological aspect of ancestor; IEA electronic annotation

Genes annotated directly (4):
- VEGFB (vascular endothelial growth factor B): involved in, IBA
- PGF (placental growth factor): involved in, IBA
- VEGFA (vascular endothelial growth factor A): involved in, IBA
- SWAP70 (switching B cell complex subunit SWAP70): involved in, IEA
